Dihydroceramide
Homo sapiens, Harmonizome dataset HMDB Metabolites of Enzymes

A ceramide consisting of sphinganine in which one of the amino hydrogens is substituted by a fatty acyl group. (Chemical Entities of Biological Interest Ontology, CHEBI_31488)

Link: http://www.hmdb.ca/metabolites/HMDB06752
Set type: metabolite
Association: protein-metabolite associations by manual literature curation
Measurement: association by literature curation

Genes (66):
LBP PIGY ACER3 SGMS2 GALC NSMAF GPAA1 PIGM PIGW ABCA7 PLEKHA8P1 SGMS1 PIGS KLRB1 PIGH GBA1 GBA2 PIGX SMPD1 GLTP PIGN PLEKHA8 PIGP PIGC PIGO
PIGQ CD1D PIGA ENPP7 CERT1 ACER1 SPHK1 CD1A GBGT1 UGCG GLTPD2 B3GALT5 ASAH1 PIGF SGPL1 PIGV CERS5 SMPD3 UGT8 NPC2 CERK CD1C DEGS2 PIGL B3GNT5
ASAH2 PIGZ PIGB ACER2 PIGT PIGG CD1B PIGU GM2A SMPD4 CERS1 SMPD2 CPTP PIGK CD1E ASAH2B
